# hsa-miR-4766-5p

Organism: Homo sapiens
Source: Harmonizome dataset TargetScan Predicted Nonconserved microRNA Targets
Set type: microRNA
Association: target gene-microRNA associations predicted using nonconserved miRNA seed sequences
Measurement: association by computational motif search

Genes (735):
PCDHGA11 NCKAP5 ZNF92 ZNF350 BRK1 BEAN1 SLC35F2 ZNF681 C5orf22 SMKR1 HMG20A SENP6 ZFAND6 BMP5 SLC4A8 PTGFRN ZNF43 AQP6 FARS2 ADD3 TAF9B RBL1 JTB HEY1 SUPT20H
ARHGEF26 ANKRA2 INTS6 MEIOC BCL10 SLC1A3 ECT2L RFXAP VEPH1 MORC1 PPP1R42 TAF4 ZNF830 ZNF438 CLGN ZNF142 PRMT2 DIRC1 NHERF1 PDE1C CEP97 BCKDHB HPGDS ARG1 BRDT
CYB5R3 SEH1L TEX15 DYRK2 PLEKHA1 CSTB EXOG PARPBP DDX43 RCN2 GALM RBM4 ZNF140 SLCO6A1 ZNF273 P2RY13 FAM218A L3MBTL3 MRPL57 MECP2 STAM2 NSUN7 PIGV SUN1 KCNA7
STMP1 WBP1L RUNDC3B CNR2 CAVIN3 RELCH BIRC2 ING2 PKHD1 SPCS3 ZNF195 GPBP1 ZNF229 CDKL4 CXCL5 STMN1 PAWR SCP2 LEPR CDH12 IFIT2 MPPED2 PDE1A LMTK2 MAP7D3
PNPLA3 ZMYND8 TGM4 WFDC6 PPP1R3D POMP LIN52 CTBS MMP8 KRT38 RSPO3 KCNH2 GPR171 TMEM131 LACTB2 BIRC5 SLC4A4 PRKCH LRRC4 GRAMD1C BMP3 MOSPD1 SNRPC KLHDC1 ICE1
BCCIP MIR646HG RAB11A ADD1 MMGT1 TEDDM1 SLC18A1 MOSMO RAD51AP1 NRG1 TRIM14 GLIS3 RGMB ATP8B4 ADPRH UACA GNE PRKRA GRPEL1 EEIG2 C8orf33 OXGR1 ARL11 ABCA12 HCAR3
DDX21 ATP6V0E1 HCAR2 PNPLA5 EPB41L2 CSRP3 SRSF8 CCDC39 TMEM237 YIPF6 GNG11 YME1L1 VIPAS39 COG5 AUTS2 OCLN PRR23C PTPN22 SEC16A DNAJB6 FTHL17 ARL13B BTNL8 FAM186A RGS4
NAA35 PFKP EPHB2 DOK2 OTULINL RNPEP FZD4 NRG4 MRPL1 TRAM1 NAA38 GPR176 GPR15LG SORD CTNS MST1R RIPOR2 ABCA4 CDC6 MLC1 TYRP1 GPA33 TNFAIP6 S1PR3 PSORS1C1
DNALI1 ACTBL2 ADAM22 POLR2L BAG5 CMTR2 USP33 UGT3A2 GTF3C4 HOXA1 UBE2QL1 ESRRG PCMTD2 FRYL BLOC1S6 SLC5A6 COQ10B CDH9 SLC9C2 DORIP1 NUP153 DSC2 CLOCK GNPDA2 TSPAN2
CD200R1 MARS2 TTC21B RASA4 ZNF417 TGOLN2 KMT5B SANBR ABHD13 TCHH ZNF112 ZNF780A PAPLN GPR148 WBP11 MYDGF LACC1 ZNF695 PCDH18 GSTK1 HBS1L ACTL6A MRPS11 DDX55 GPRC5A
MRE11 SPINK7 VAT1L ANXA2R PCLO CEP128 FGD2 TUBGCP3 PPP1R2 EDAR ZNF431 FBXO16 FAM178B ZNF304 ZBTB11 WNK3 SMCO3 YTHDC1 TRIM32 LCOR CNST NKAP TNFSF15 ACSM5 FBXO28
ANKRD1 TLL2 DCDC2 FAM227A ZNF665 TMPO LEKR1 PLOD2 TAF11 GUCY1A2 PSME3 AFG3L2 WDR72 RPRD1A HTR2A PIN4 NNT LSM11 EARS2 SYNC ZNF257 ARHGAP12 PRSS53 KIF18A ARHGEF3
PLCH1 KCNJ16 KCTD18 ZNF506 CUL4B ZNF483 CERS5 PHLDA1 SPCS1 G6PC1 ZFP2 JAGN1 CFHR5 P4HA1 ETNK1 GNAS MYBL1 WDR73 KRTAP1-3 CIAPIN1 PKD1L1 C21orf91 FASLG FOXK2 SNRPD3
PDE6A MEGF10 RAB18 ZNF189 OLFML3 SYAP1 GUCY1B1 OPHN1 FLG CCNK FOXE1 SEL1L CYS1 FCRL5 PARD3B LANCL1 FAM177A1 HMGCR CD207 SERF1A ZNF569 CCDC80 SERF1B ST8SIA5 CD300E
EPHA3 UQCRFS1 MRPL11 RO60 RCN1 CPA3 NRSN1 ZNF441 ZSCAN23 PTPRQ TRIM13 GUF1 IQCH MED10 KHDRBS1 ITK KLK5 ZRANB1 PLIN3 ZCCHC4 ATF1 LRCH1 ZNF280B ARMC1 MGARP
ZNF430 IPO11 PITPNM3 PWWP2A AR ALDH2 ABCC12 BAZ1A HMGB1 DCLRE1B PPP1R12A LSM3 GANC LHX9 MOG ACER2 KCNJ15 NOM1 ZNF844 TRMT2B DCAF12L1 OPRK1 CASP10 ZNF670 WFDC2
RASGRP1 CTCF ZNF148 ASB8 GLO1 BLTP3A EZR VPS13B OTULIN ZNF74 SLC44A1 SYT3 GNA15 RTN4IP1 HCN1 MIB1 SLC17A4 ADAM12 DGKE SLC17A5 ST8SIA1 PTCHD4 SECISBP2 F9 YAP1
PRRG1 ATP13A3 SLC35D3 UBE3A SIX4 RND3 CTSC SCAMP5 TMEM168 KDELR3 EIF2B2 MXRA5 SEPTIN10 DPH7 CDIPT VTA1 TMEM26 ZNF90 HABP2 ARHGEF35 MIMS1 MBNL2 RHEX SMARCC1 COL4A4
TMOD3 CRYZL1 DCAF13 GJB7 HAUS2 TRIM23 GGACT REPS2 TBL2 TPK1 ARHGAP31 EPPIN-WFDC6 SLIT1 NOL4 SLC28A1 IFT54 ASCL1 WDR36 TRPV1 TIAM2 TERF2 HYOU1 RNF168 EDNRA APLN
FYB1 KCNIP4 RHO KHDRBS3 SLC45A2 FAM149B1 AMZ1 SLC43A1 SF3A1 TOR1B SESTD1 SCAI FKBP11 SLC9A2 MFSD6 COL4A3 SPAG9 ZNF12 TOP2A ELP6 FAM120AOS GTF2A2 FCHSD1 FUT2 BUD13
ANKRD13C OSBP LINC02898 TM6SF2 PKHD1L1 IFNAR1 KIR3DL2 PLAT AZI2 ZSCAN1 ZNF460 RAI14 ZNF814 LOC253044 GTF3C6 HADHB BTC DDX51 C11orf58 EFNA5 TCP11L1 EIF3J RRAS2 NHSL1 TUT4
ZNF83 AKR1B1 AK3 ANAPC16 RC3H1 MCFD2 PMPCB GPATCH8 TIPARP STK36 ZNF512 SYNE2 PLEKHH2 SYCP3 VAMP8 DKK3 ATXN3 CRISP2 SYNJ2BP MAP7D2 DEFA6 NAA15 DYNLT3 ZNF763 PRPS2
NRXN3 FAHD1 TPCN2 BHLHE22 PPIP5K2 TMEM67 FCRL4 GLRA2 KCNJ10 ADIPOQ RXFP2 PARP9 CMTM3 CKAP5 WDHD1 ZBTB2 ZNF10 SOX6 BTN2A2 SLC35F1 FGL1 TMEM165 UBXN4 ARLN CCNI2
NAXD SLC25A53 KIR2DS2 GBA3 TDP1 L3MBTL4 PLEKHM1 EFR3A FLT1 NDFIP2 SLC60A1 ZNF649 TRAPPC11 PIWIL1 KDR SEMA3A EFCAB5 SCN3A PTGDR SEC22C GYG2 GRK6 LAPTM4A UPF3A TRMT10A
KIR2DS4 MECOM KIR2DS5 TFB2M GORAB TNFSF10 RSPO2 HEMK2 SLC38A7 TRIL PAX6 FKBP1A SLK CASQ1 SPDYA TRANK1 FKBP7 ANGPT2 CA12 LINC01205 MYO5C IL18RAP SPIN2B KHDRBS2 SNIP1
MESP2 C7orf25 PHYKPL IVD TTLL10 LRRC15 EFNB3 ADAM18 PAMR1 TMEM132D SUDS3 PIM3 ZNF559-ZNF177 CHRNA4 EED HMGCS1 SLC2A2 TP63 ELOC NFYA CXCL10 ADGRG2 CTSS CAPN7 NRIP3
CHODL ANKRD22 EPPIN NDUFC2 XAF1 RBM15B AIF1L EPSTI1 TCF3 MACC1 SLC10A7 DPYSL2 MAP1LC3B VAMP7 MMP26 CLIP4 LAMP3 KALRN KIRREL3 SLCO1B3 ZNF177 HLF RNF103 DCAF12L2 SPATS2L
EID2B YLPM1 ZNF493 FLJ45513 DNM3 GOT2 SLC36A1 VIP CDH13 IL15RA GPR137B MOCS1 CDKN1B VEZT EXD2 SUV39H2 PRKAG1 SPIN2A RYBP SYCP2 ATM ALDH7A1 GLDN FAM204A ZNF791
GDPD5 PKN2 EIF3L UBQLN4 NCAM1 ATP6V0B EPB41L4B PEX11B SLC11A2 CYP4V2 ZKSCAN8 ALKBH5 TCEA1 ITGA4 GAB4 KRTAP19-8 ARHGAP28 DNAJB7 RUNX2 EIF1 PSTK PRDM10 KLB TTC19 FBXO43
TCEAL1 SLC48A1 SLC29A3 PRKCI TSSK1B SERINC5 SLC25A24 ZNF396 ZNF543 FNDC8

Link: http://www.targetscan.org/cgi-bin/targetscan/vert_70/targetscan.cgi?mirg=hsa-miR-4766-5p
